Gene set: MP:0001222 epidermal hyperplasia
Species: Mus musculus
Database: Enrichr library MGI Mammalian Phenotype 2017
Set type: genes associated with a phenotype

Genes (53):
Prkch, Mapk9, Dsc1, Lamc2, Ctse, Krt2, Itgb2, Ppp1r13l, Wdr1, Sox21, Rassf9, Gpx8, Lrig1, Relb, Nfkbiz, Foxp3, Lmna, Dkc1, Chuk, Cst6, Ly6a, Pkp3, Prkca, Fgfr2, Sharpin,
Acer1, Gjb3, Rela, Plcl1, Gsdma3, Rag1, Krt10, Hr, Ass1, Ripk4, Ppard, Zdhhc13, Dgat1, Gtf2ird1, Cask, Cyld, Ptch2, Dsg4, Rabgef1, Errfi1, Sav1, Ercc3, Shh, Sfn, Grhl3,
Lbr, Jag2, Cav1
